polyribonucleotide nucleotidyltransferase activity
Canis lupus familiaris, Gene Ontology annotations

Catalysis of the reaction: RNA(n+1) + phosphate = RNA(n) + a nucleoside diphosphate.

Identifier: GO:0004654
Parent terms: is a nucleotidyltransferase activity
Aspect: molecular function
Evidence codes: IBA biological aspect of ancestor; IEA electronic annotation

Genes annotated directly (1):
- PNPT1 (polyribonucleotide nucleotidyltransferase 1): enables, IEA; IBA
